Gene set: response to caffeine
Species: Homo sapiens
Database: Harmonizome dataset GO Biological Process Annotations 2015
Description: Any process that results in a change in state or activity of a cell or an organism (in terms of movement, secretion, enzyme production, gene expression, etc.) as a result of a caffeine stimulus. Caffeine is an alkaloid found in numerous plant species, where it acts as a natural pesticide that paralyzes and kills certain insects feeding upon them. (Gene Ontology, GO_0031000)
Link: http://amigo.geneontology.org/amigo/term/GO:0031000
Set type: biological process

Genes (15):
- CAD (carbamoyl-phosphate synthetase 2, aspartate transcarbamylase, and dihydroorotase)
- CASQ2 (calsequestrin 2)
- CHEK1 (checkpoint kinase 1)
- DHODH (dihydroorotate dehydrogenase (quinone))
- FKBP1A (FKBP prolyl isomerase 1A)
- GNAL (G protein subunit alpha L)
- GSTM2 (glutathione S-transferase mu 2)
- IL6 (interleukin 6)
- PPARG (peroxisome proliferator activated receptor gamma)
- PRKAA1 (protein kinase AMP-activated catalytic subunit alpha 1)
- RYR1 (ryanodine receptor 1)
- RYR2 (ryanodine receptor 2)
- RYR3 (ryanodine receptor 3)
- SDC2 (syndecan 2)
- SLC8A1 (solute carrier family 8 member A1)
